Organism: Aspergillus nidulans FGSC A4
Source: Gene Ontology annotations
Aspect: molecular function
Evidence codes: IBA biological aspect of ancestor; IEA electronic annotation

Genes annotated directly (3):
- ANIA_02525: enables, IBA
- ANIA_03866: enables, IBA; IEA
- ANIA_04217: enables, IBA; IEA

GO term: L-serine ammonia-lyase activity
Catalysis of the reaction: L-serine = pyruvate + NH4+.
Identifier: GO:0003941
Synonyms: L-serine deaminase activity; L-serine hydro-lyase (deaminating) activity
Parent terms: is a ammonia-lyase activity
